Organism: Homo sapiens
Source: Enrichr library ARCHS4 TFs Coexp
Set type: genes whose expression correlates most with the named gene across public RNA-seq samples
Resource: http://amp.pharm.mssm.edu/archs4

Genes (299):
RP11-286H14.4, SLC30A4, FAM221A, PIAS1, PARD6B, RHEX, VSX1, REDIC1, XPNPEP3, BMS1P2, SNRPCP10, TEX35, HELB, SLFN12L, USP15, PRDM7, S100PBP, LSM12, ZNF429, HLA-L, CCDC200, C1orf56, EIF2S3, INSL6, CCDC169,
AKR1B15, CCDC144BP, SLC71A3P, RP11-307A17.2, RP5-1000K24.2, CH17-8C20.5, RP11-139K1.2, INO80C, CFAP92, THAP6, USP3, RO60, CCL4L2, ZNF486, RPS4XP5, MAGEB10, AP002962.1, WTAP, AL049758.2, SRRM1P3, RP11-497H16.5, FKBP11, RP1-102G20.2, ZNF761, AL023806.1,
BCL10, MAD2L1BP, CTCFL, AC005086.3, ZNF417, RP5-966M1.7, LLPH, ANKRD20A19P, ZC3H7A, AMN1, AC024560.3, POC5, MAP3K1, GNAI3, NFKBID, F2RL3, ZNF320, KLRC1, ZNF480, C2orf92, GTPBP10, RP5-1063M23.3, C2orf81, LRRC34, ZNF714,
CFAP69, ZC3H12B, AC073465.3, DNM1P46, ZNF808, MGA, ZNF718, SCART1, STK17B, POLR2J2, TMEM68, AL365202.1, RCHY1, TUBB3P1, ZNF813, GRK7, INO80D, LDHAL6CP, AC008072.1, ZNF207, TPH2, TIMD4, TRMT10B, DPF2, RP11-252A24.2,
PKD1L2, NPAT, RAP2C, RP11-611O2.3, SLC25A35, FAM178B, PGBD4, CCNC, SUCLG2P4, LAG3, ORC3, PCDHGA8, XRRA1, SPATA6L, ANKRD44, MOB1A, SENP5, TIGD1, RP3-449O17.1, RP11-153M7.3, ARHGAP11B, KBTBD8, C6orf141, C12orf76, SUGT1P3,
MIER1, EFCAB5, ZNF471, TRAPPC3L, ZNF667, RP5-1132H15.2, AICDA, CATSPERB, TRIM38, ACTR3C, ZNF430, LARP4B, RNF125, DDX59, TBL1XR1, ARHGAP25, UBE2G1, KLF8, ABRAXAS1, DRC9, EFCAB3, SLC14A2, KLHDC1, PGGT1B, TGS1,
LDC1P, CA5B, DDHD1, HAVCR2, TMEM209, TMEM213, SKA1, NME8, ZNF525, CEP112, RAD52, XX-CR54.1, RP11-52B19.10, DCAF13, ARF6, ZNF426, CNOT9, ANKLE1, CAMK2D, OLA1P3, CATIP, FBXO48, CTC-303L1.1, CTC-281F24.3, ATP5F1AP10,
CRLF3, AP5S1, BAG4, RP11-386I23.1, CCDC162P, DYNAP, ZNF586, ZNF347, SLC22A25, NPAP1, EXOC1, CTD-2311M21.2, RP11-44F14.1, ZNF626, RP1-217P22.2, ZNF101, TMEM116, PUS7L, INTS6, AC108938.5, EPC1, TPTEP1, RP11-749H20.3, ARHGAP28, SAR1A,
TAF8, DCLRE1C, LAIR2, RP11-111M22.2, AMD1P4, RP11-258C19.4, RICTOR, ANKRD10, SBNO1, RP11-453N18.1, ZNF404, CABP4, ABCB9, DLEU1, GADL1, CASP2, LCLAT1, RARS2, ZNF814, HSPE1P26, C6orf62, TMC2, SP110, TOR1AIP2, RP11-16E23.4,
SCAF11, ZNF826P, LA16C-431H6.6, RP11-552O4.2, LHFPL5, XRCC2, ZFX, ALG11, ZBTB43, RP11-646I6.3, FAM124B, LINC02898, IAH1, BRD8, SETMAR, ZNF780A, SFXN2, SMG1P2, CAPZA1, CTD-2554C21.2, RESF1, RP11-1198D22.1, ZNF134, POU5F2, ZNF969P,
ZNF670-ZNF695, RRN3P1, RP11-849H4.2, ACOT11, PGBD2, CCL3L1, SHQ1, PPHLN1, DDX5, ARSG, AC141586.5, IGFL4, RP11-455G16.1, OR7D2, ZNF549, ZNF850, DNTTIP2, ELL3, ALPK1, AC156455.2, OTUD6A, PDXDC2P, ZNF611, HAT1, N4BP2L2,
WHAMMP3, CENPUP2, TRAPPC2, RP11-484L7.2, CSF2, ZNF468, SHC4, GALM, APOL4, SLAMF6, CCDC171, BET1, ATG12, TMEM256P2, TRAJ28, STOML1, EYA3, SPMIP11, RDH13, PCBD2, TCAM1P, RP11-114F3.5, AC002310.11, SIGLEC11

Gene list: ZNF701 human tf ARCHS4 coexpression
